Organism: Caenorhabditis elegans
Source: Alliance of Genome Resources disease annotations
Evidence codes: IEA electronic annotation

Associated genes (9):
- ctl-3 (Catalase): marker via orthology, IEA based on CAT (Hsa)
- smf-2 (NRAMP-like transporter smf-2): implicated via orthology, IEA based on SLC11A1 (Hsa)
- ctl-2 (Peroxisomal catalase 1): marker via orthology, IEA based on CAT (Hsa)
- zmp-5 (Peptidase metallopeptidase domain-containing protein): marker via orthology, IEA based on MMP2 (Hsa)
- ctl-1 (Catalase-2): marker via orthology, IEA based on CAT (Hsa)
- sod-5 (Superoxide dismutase): marker via orthology, IEA based on SOD1 (Hsa)
- smf-1 (NRAMP-like transporter smf-1): implicated via orthology, IEA based on SLC11A1 (Hsa)
- sod-1 (Superoxide dismutase): marker via orthology, IEA based on SOD1 (Hsa)
- smf-3 (NRAMP-like transporter smf-3): implicated via orthology, IEA based on SLC11A1 (Hsa)

Disease: cutaneous leishmaniasis
A leishmaniasis that involves skin infection caused by Leishmania species, resulting in one or more cutaneous lesions.
Identifier: DOID:9111
Synonyms: American Leishmaniasis; Asian desert cutaneous leishmaniasis; Cutaneous Leishmaniases; leproid leishmaniasis; New World Leishmaniasis; Old World Leishmaniasis
Parent terms: is a leishmaniasis
